Carcinoma of urinary bladder, invasive
Homo sapiens, Enrichr library DisGeNET

Set type: genes associated with a disease
Resource: https://www.disgenet.org

Genes (14):
- MIR214 (microRNA 214)
- PIK3CG (phosphatidylinositol-4,5-bisphosphate 3-kinase catalytic subunit gamma)
- PIK3CD (phosphatidylinositol-4,5-bisphosphate 3-kinase catalytic subunit delta)
- EPHB2 (EPH receptor B2)
- EFEMP1 (EGF-like fibulin extracellular matrix protein 1)
- PIK3CB (phosphatidylinositol-4,5-bisphosphate 3-kinase catalytic subunit beta)
- KDM6A (lysine demethylase 6A)
- PIK3CA (phosphatidylinositol-4,5-bisphosphate 3-kinase catalytic subunit alpha)
- MAPK1 (mitogen-activated protein kinase 1)
- DERL1 (derlin 1)
- INSR (insulin receptor)
- AKT1 (AKT serine/threonine kinase 1)
- CXCL5 (C-X-C motif chemokine ligand 5)
- CBX8 (chromobox 8)
